# Peptide hormone biosynthesis

Organism: Homo sapiens
Source: Harmonizome dataset Reactome Pathways 2014
Set type: pathway

Genes (12):
INHBC, CGA, INHBB, LHB, TSHB, INHBA, FSHB, INHA, PCSK1, POMC, INHBE, CGB3

Link: http://www.reactome.org/PathwayBrowser/#/R-HSA-209952
